Organism: Caenorhabditis elegans
Source: WormEnrichr library Anatomic Associations WormBase 2018
Set type: genes associated with an anatomical structure

Genes (133):
- aha-1 (Aryl hydrocarbon receptor nuclear translocator homolog)
- arrd-4 (Arrestin C-terminal-like domain-containing protein)
- C33A12.4 (TFIP11)
- C39D10.5 ('chromo' domain containing protein)
- cank-26 (Cilia- and flagella-associated protein 157)
- ceh-36 (Homeobox protein ceh-36)
- ceh-38 (Homeobox protein ceh-38;One cut domain family member)
- che-1 (C2H2-type domain-containing protein;Transcription factor che-1)
- che-6 (Cyclic nucleotide-binding domain-containing protein)
- clc-6 (Clc-like protein)
- cng-2 (Cyclic nucleotide-binding domain-containing protein)
- cng-3 (Cyclic nucleotide-binding domain-containing protein)
- cog-1 (Homeobox domain-containing protein)
- crh-1 (CREB homolog crh-1)
- csk-1 (Serine-threonine/tyrosine-protein kinase catalytic domain-containing protein;Tyrosine-protein kinase csk-1)
- cup-5 (Polycystin cation channel PKD1/PKD2 domain-containing protein)
- dac-1 (Dachshund homolog dac-1)
- daf-25 (Dauer abnormal formation protein 25)
- daf-41 (Co-chaperone protein daf-41)
- del-2 (DEgenerin Like)
- del-3 (DEgenerin Like)
- del-4 (Amiloride-sensitive sodium channel)
- die-1 (C2H2-type domain-containing protein)
- dkf-2 (Serine/threonine-protein kinase dkf-2)
- dlc-2 (putative dynein light chain 2, cytoplasmic)
- dop-3 (Dopamine receptor 3)
- dop-5 (G-protein coupled receptors family 1 profile domain-containing protein)
- dsc-1 (Homeobox protein dsc-1)
- dyf-3 (Clusterin-associated protein 1 homolog)
- eat-4 (Major facilitator superfamily (MFS) profile domain-containing protein;putative vesicular glutamate transporter eat-4)
- EGAP5.1 (Neuropeptide-Like Protein)
- egl-2 (Potassium voltage-gated channel protein eag)
- egl-4 (cGMP-dependent protein kinase;cGMP-dependent protein kinase egl-4)
- elpc-1 (Elongator complex protein 1)
- elpc-3 (Elongator complex protein 3)
- fkh-8 (Forkhead box protein pes-1)
- flp-13 (SPSAVPLIRF-amide)
- flp-20 (FMRF-Like Peptide)
- flp-21 (GLGPRPLRF-amide)
- flp-25 (FMRF-Like Peptide)
- flp-5 (GAKFIRF-amide)
- flp-6 (QQDSEVEREMM)
- flp-8 (FMRF-Like Peptide)
- fozi-1 (Formin-homology and zinc finger domains protein 1)
- gcy-1 (Receptor-type guanylate cyclase gcy-1)
- gcy-12 (Receptor-type guanylate cyclase gcy-12)
- gcy-19 (Guanylate cyclase)
- gcy-22 (Receptor-type guanylate cyclase gcy-22)
- gcy-29 (Receptor-type guanylate cyclase gcy-29)
- gcy-3 (Guanylate cyclase;Receptor-type guanylate cyclase gcy-3)
- gcy-4 (Receptor-type guanylate cyclase gcy-4)
- gcy-5 (Receptor-type guanylate cyclase gcy-5)
- H03A11.2 (NLPC_P60 domain-containing protein)
- hen-1 (HEsitatioN behavior)
- hlh-10 (Helix-loop-helix protein 10)
- hlh-14 (Helix-loop-helix protein 14)
- ins-1 (Insulin-like peptide INSL5)
- ins-22 (putative insulin-like peptide alpha-type 2)
- ins-26 (INSulin related)
- ins-35 (INSulin related)
- jbts-14 (Transmembrane protein 237 homolog)
- K07C11.10 (BBSome-interacting protein 1)
- kvs-1 (BTB domain-containing protein)
- lsy-2 (Zinc finger protein lsy-2)
- lsy-27 (Zinc finger protein lsy-27)
- mapk-15 (Mitogen-activated protein kinase 15)
- mgl-3 (G-protein coupled receptors family 3 profile domain-containing protein)
- mir-124 (ncRNA)
- mir-1821 (miscRNA)
- mir-273 (ncRNA)
- mir-791 (miscRNA)
- mir-793 (ncRNA)
- mps-1 (MiRP K channel accessory Subunit)
- ncr-1 (NPC intracellular cholesterol transporter 1 homolog 1)
- ncs-1 (Neuronal calcium sensor 1)
- ncx-4 (Sodium/calcium exchanger membrane region domain-containing protein)
- nhr-253 (Nuclear Hormone Receptor family)
- nhr-36 (Nuclear hormone receptor E75)
- nhr-50 (Nuclear receptor domain-containing protein)
- nhr-67 (Nuclear hormone receptor family member nhr-67)
- nlp-14 (Neuropeptide-Like Protein)
- nlp-3 (Neuropeptide-Like Protein)
- nlp-5 (Neuropeptide-Like Protein)
- nlp-57 (Neuropeptide-Like Protein)
- nlp-60 (Neuropeptide-Like Protein)
- nlp-7 (Neuropeptide-like protein 7)
- nphp-1 (Nephrocystin-1-like protein)
- nphp-4 (uncharacterized protein)
- npr-1 (Neuropeptide receptor npr-1)
- npr-15 (Neuropeptide receptor 15)
- npr-18 (Neuropeptide receptor 18)
- npr-5 (G-protein coupled receptors family 1 profile domain-containing protein)
- nssp-62 (Neuropeptide-Like Protein)
- nssp-63 (CC domain-containing protein;UPAR/Ly6 domain-containing protein)
- nsy-7 (Transcription factor nsy-7)
- osg-1 (Rho guanine nucleotide exchange factor osg-1)
- osm-3 (Osmotic avoidance abnormal protein 3)
- osm-6 (Intraflagellar transport protein 52 C-terminal domain-containing protein)
- osm-9 (Ion transport domain-containing protein)
- pcrg-1 (Parkin coregulated gene protein homolog)
- pitp-1 (DDHD domain-containing protein)
- pkc-1 (Protein kinase C;Protein kinase C-like 1B)
- plc-1 (1-phosphatidylinositol 4,5-bisphosphate phosphodiesterase epsilon-1;Phosphoinositide phospholipase C)
- pnc-1 (nicotinamidase)
- ptb-1 (RRM domain-containing protein)
- R102.2 (DUF4440 domain-containing protein)
- slo-2 (RCK N-terminal domain-containing protein)
- spin-3 (Major facilitator superfamily (MFS) profile domain-containing protein)
- srab-14 (Serpentine receptor class alpha/beta-14)
- src-1 (Tyrosine protein-kinase src-1)
- srd-33 (Serpentine receptor class delta-33)
- srg-30 (Serpentine receptor class gamma-30)
- srh-74 (Serpentine Receptor, class H)
- srx-76 (7TM GPCR serpentine receptor class x (Srx) domain-containing protein)
- syd-9 (Zinc finger protein syd-9)
- tax-2 (Cyclic nucleotide-binding domain-containing protein)
- tax-6 (Serine/threonine-protein phosphatase 2B catalytic subunit)
- tba-9 (Tubulin alpha chain)
- tbb-4 (Tubulin beta-4 chain)
- tmc-1 (Transmembrane channel-like protein 1)
- trp-2 (Transient receptor ion channel domain-containing protein)
- trpa-2 (Ion_trans domain-containing protein)
- ttx-7 (Inositol monophosphatase ttx-7)
- tyra-2 (Tyramine receptor tyra-2)
- ugt-56 (Putative UDP-glucuronosyltransferase ugt-56)
- unc-36 (Voltage-dependent calcium channel unc-36)
- unc-37 (Transcription factor unc-37)
- unc-47 (Vesicular GABA transporter)
- unc-5 (Netrin receptor unc-5)
- Y55D5A.1 (Mediator complex subunit 8)
- zig-1 (Zwei Ig domain protein zig-1)
- ZK856.14 (Serpentine Receptor, class BC (Class B-like);Serpentine Receptor, class U)
- ztf-3 (C2H2-type domain-containing protein)

Set: ASER(WBbt:0003903)
